Structure: ABalapaapa
Species: Caenorhabditis elegans
Database: Alliance of Genome Resources curated wild-type expression
Description: embryonic cell
Identifier: WBbt:0005981
Parent terms: is a embryonic cell

Genes expressed here (2):
- egl-18 (Putative transcription factor egl-18): (Nematoda Life Stage, in situ reporter) PMID:11532911
- elt-6 (Transcription factor elt-6): (Nematoda Life Stage, in situ reporter) PMID:11532911
